Gene set: organelle (part 4 of 4)
Species: Homo sapiens
Database: Harmonizome dataset LOCATE Predicted Protein Localization Annotations
Description: Organized structure of distinctive morphology and function. Includes the nucleus, mitochondria, plastids, vacuoles, vesicles, ribosomes and the cytoskeleton, and prokaryotic structures such as anammoxosomes and pirellulosomes. Excludes the plasma membrane. (Gene Ontology, GO_0043226)
Link: http://locate.imb.uq.edu.au/searchpages/HumanGO:0043226.shtml
Set type: cellular component
Association: protein-cellular component associations by sequence similarity to localization sequences
Measurement: association by computational motif search

Genes, continued:
PGR PGRMC1 PGRMC2 PGS1 PHACTR1 PHACTR2 PHACTR3 PHACTR4 PHAF1 PHAX PHB2 PHC1 PHC1P1 PHC2 PHC3 PHETA1 PHETA2 PHEX PHF1 PHF10 PHF11 PHF12 PHF13 PHF14 PHF19
PHF2 PHF20 PHF20L1 PHF21A PHF21B PHF23 PHF24 PHF3 PHF5A PHF6 PHF7 PHF8 PHGDH PHGR1 PHIP PHKA1 PHKA1P1 PHKB PHLDA1 PHLDA2 PHLDA3 PHLDB1 PHLDB2 PHLDB3 PHLPP1
PHLPP2 PHOSPHO1 PHOX2A PHOX2B PHTF1 PHTF2 PHYH PHYHD1 PHYKPL PI4K2A PI4K2B PI4KA PI4KAP2 PI4KB PIANP PIAS1 PIAS2 PIAS3 PIAS4 PIBF1 PICALM PID1 PIDD1 PIERCE1 PIEZO2
PIF1 PIGA PIGB PIGF PIGG PIGK PIGL PIGN PIGO PIGP PIGQ PIGS PIGT PIGU PIGV PIGW PIGX PIGZ PIH1D1 PIH1D2 PIK3AP1 PIK3C2A PIK3C2B PIK3C2G PIK3C3
PIK3CA PIK3CB PIK3CD PIK3CD-AS1 PIK3CG PIK3IP1 PIK3R1 PIK3R2 PIK3R5 PIK3R6 PILRA PILRB PIM1 PIM3 PIMREG PIN1 PIN1P1 PIN4 PINK1 PINX1 PIP4K2B PIP5K1B PIPOX PIR PISD
PITPNM1 PITPNM2 PITPNM3 PITRM1 PITX1 PITX2 PITX3 PIWIL1 PIWIL2 PIWIL4 PJA1 PJVK PKD1 PKD1L2 PKD2L1 PKD2L2 PKHD1L1 PKIA PKIB PKIG PKLR PKM PKMYT1 PKN1 PKN2
PKNOX1 PKNOX2 PKP1 PKP2 PKP3 PKP4 PLA2G15 PLA2G4B PLA2G4D PLA2G4E PLA2G4F PLAA PLAC9 PLAG1 PLAGL1 PLAGL2 PLBD1 PLBD2 PLCB1 PLCB2 PLCB3 PLCB4 PLCD1 PLCD3 PLCD4
PLCE1 PLCG1 PLCG2 PLCH1 PLCH2 PLCL1 PLCL2 PLCXD2 PLCZ1 PLD1 PLD2 PLD3 PLD4 PLD5 PLD6 PLEC PLEKHA1 PLEKHA2 PLEKHA3 PLEKHA4 PLEKHA5 PLEKHA6 PLEKHA7 PLEKHA8 PLEKHB1
PLEKHB2 PLEKHD1 PLEKHG1 PLEKHG2 PLEKHG3 PLEKHG4 PLEKHG4B PLEKHG5 PLEKHG6 PLEKHG7 PLEKHH1 PLEKHM1P1 PLEKHM2 PLEKHM3 PLEKHN1 PLEKHO1 PLEKHO2 PLEKHS1 PLET1 PLIN1 PLIN2 PLIN3 PLIN5 PLK1 PLK3
PLK4 PLK5 PLN PLOD1 PLOD2 PLOD3 PLP2 PLPP1 PLPP2 PLPP7 PLPPR3 PLPPR4 PLPPR5 PLRG1 PLTP PLVAP PLXDC2 PLXNB1 PLXNB2 PMAIP1 PMCH PMCHL1 PMCHL2 PMEL PMEPA1
PMF1 PMFBP1 PML PMPCA PMPCB PMS1 PMS2 PMS2P1 PMS2P12 PMS2P3 PMVK PNCK PNISR PNKD PNKP PNLDC1 PNLIPRP2 PNMA1 PNMA2 PNMA3 PNMA5 PNMA6B PNMA8A PNN PNPLA1
PNPLA10P PNPLA6 PNPLA7 PNPLA8 PNPO PNPT1 PNRC1 POC1A POC1B POC5 PODN PODNL1 PODXL PODXL2 POF1B POFUT1 POFUT2 POFUT3 POFUT4 POGK POGLUT1 POGLUT2 POGLUT3 POGZ POLA1
POLA2 POLD1 POLD2 POLD3 POLD4 POLDIP2 POLDIP3 POLE POLE2 POLE3 POLE4 POLG POLG2 POLH POLK POLL POLM POLN POLQ POLR1A POLR1B POLR1C POLR1D POLR1E POLR1G
POLR2A POLR2C POLR2D POLR2E POLR2F POLR2G POLR2H POLR2I POLR2J POLR2J2 POLR2J3 POLR2K POLR2L POLR2M POLR2MP1 POLR3A POLR3B POLR3C POLR3D POLR3E POLR3F POLR3GL POLR3H POLR3K POLRMT
POM121 POM121L10P POM121L12 POM121L2 POM121L3P POMGNT1 POMGNT2 POMK POMT1 POMT2 POMZP3 PON2 POP1 POP4 POP7 POR PORCN POT1 POTEA POTEC POTED POTEE POTEG POTEH POTEI
POTEJ POTEM POU1F1 POU2AF1 POU2AF2 POU2AF3 POU2F1 POU2F2 POU2F3 POU3F1 POU3F2 POU3F3 POU4F1 POU4F2 POU4F3 POU5F1 POU5F1B POU5F1P3 POU5F1P4 POU6F1 POU6F2 PP2D1 PPA2 PPAN PPARA
PPARD PPARG PPARGC1B PPCS PPDPF PPDPFL PPEF1 PPEF2 PPFIA2 PPFIA3 PPFIA4 PPFIBP1 PPFIBP2 PPHLN1 PPIAP19 PPIB PPIC PPIE PPIF PPIH PPIL4 PPIL6 PPIP5K1 PPIP5K2 PPM1A
PPM1B PPM1D PPM1E PPM1F PPM1H PPM1J PPM1K PPM1L PPM1M PPME1 PPOX PPP1R10 PPP1R11 PPP1R12A PPP1R12B PPP1R12C PPP1R13B PPP1R13L PPP1R15A PPP1R15B PPP1R16A PPP1R16B PPP1R17 PPP1R18 PPP1R1A
PPP1R1B PPP1R2 PPP1R21 PPP1R27 PPP1R2B PPP1R2C PPP1R2P1 PPP1R35 PPP1R36 PPP1R3A PPP1R3D PPP1R3E PPP1R3F PPP1R8 PPP1R9A PPP1R9B PPP2R2B PPP2R2D PPP2R3A PPP2R3B PPP2R3C PPP3CA-DT PPP3CB PPP4R1 PPP4R1L
PPP4R2 PPP4R3A PPP4R3B PPP4R4 PPP5C PPP6C PPP6R1 PPP6R2 PPP6R3 PPRC1 PPT1 PPT2 PPTC7 PQBP1 PRAF2 PRAM1 PRAME PRAMEF11 PRAMEF12 PRAMEF15 PRAMEF19 PRAMEF2 PRAMEF20 PRAMEF22 PRAMEF26
PRAMEF4 PRAMEF5 PRAMEF6 PRAMEF9 PRAP1 PRB1 PRB2 PRB3 PRB4 PRCC PRCP PRDM1 PRDM10 PRDM10-DT PRDM11 PRDM12 PRDM13 PRDM14 PRDM15 PRDM16 PRDM16-DT PRDM2 PRDM4 PRDM5 PRDM6
PRDM7 PRDM8 PRDM9 PRDX2 PRDX3 PRDX4 PRDX5 PRDX6 PREB PRECSIT PRELID1 PRELID2 PRELID3A PRELP PREPL PRG4 PRH1 PRH2 PRICKLE1 PRICKLE2 PRICKLE3 PRICKLE4 PRIM1 PRIM2 PRKAA1
PRKAB1 PRKAB2 PRKACA PRKACB PRKACG PRKAG2 PRKAR1B PRKCSH PRKCZ PRKD1 PRKD2 PRKDC PRKN PRKRIP1 PRKX PRKY PRLH PRLR PRM1 PRM2 PRM3 PRMT1 PRMT2 PRMT2IP PRMT3
PRMT5 PRMT6 PRMT9 PRND PRNP PROB1 PROCR PRODH PRODH2 PROM1 PROM2 PROP1 PRORP PROSER1 PROSER2 PROSER3 PROX1 PROX2 PRP4K PRPF18 PRPF3 PRPF31 PRPF38A PRPF38B PRPF39
PRPF4 PRPF40A PRPF40B PRPF6 PRPF8 PRPH PRPS2 PRPSAP1 PRR11 PRR12 PRR13 PRR13P1 PRR13P5 PRR14 PRR14L PRR15 PRR16 PRR18 PRR19 PRR22 PRR23A PRR23B PRR23C PRR23E PRR25
PRR27 PRR3 PRR34 PRR35 PRR4 PRR5 PRR5-ARHGAP8 PRR5L PRR7 PRRC1 PRRC2A PRRC2B PRRC2C PRRG3 PRRT1 PRRT2 PRRT3 PRRT4 PRRX1 PRRX2 PRSS16 PRSS23 PRSS27 PRSS33 PRSS47P
PRSS48 PRSS53 PRSS54 PRSS56 PRSS8 PRTG PRTN3 PRUNE1 PRX PRXL2A PRXL2B PRXL2C PSAT1 PSD3 PSD4 PSEN2 PSG1 PSG3 PSG5 PSG7 PSG8 PSG9 PSIP1 PSKH1 PSMA1
PSMA2 PSMA3 PSMA4 PSMA5 PSMA6 PSMA7 PSMA8 PSMB1 PSMB10 PSMB11 PSMB2 PSMB3 PSMB4 PSMB5 PSMB6 PSMB7 PSMB8 PSMB9 PSMC3IP PSMD11 PSMD12 PSMD14 PSMD2 PSMD5 PSMD7
PSMD9 PSME1 PSME2 PSME3 PSME3IP1 PSME4 PSMF1 PSMG3 PSORS1C1 PSORS1C2 PSPC1 PSPC1P1 PSPHP1 PSRC1 PSTK PTAR1 PTBP3 PTCD1 PTCD2 PTCD3 PTCH1 PTCH2 PTCHD3P1 PTCHD4 PTCRA
PTER PTF1A PTGDS PTGER4P2-CDK2AP2P2 PTGES2 PTGES3 PTGES3P1 PTGES3P3 PTGFRN PTGIS PTGR1 PTGR2 PTGS1 PTGS2 PTH PTH2 PTK2 PTK2B PTK7 PTMA PTMS PTOV1 PTP4A3 PTPA PTPDC1
PTPMT1 PTPN13 PTPN14 PTPN18 PTPN20 PTPN20CP PTPN23 PTPN7 PTPRA PTPRB PTPRC PTPRD PTPRE PTPRF PTPRH PTPRJ PTPRK PTPRM PTPRN PTPRN2 PTPRO PTPRQ PTPRR PTPRS PTPRT
PTPRU PTPRZ1 PTRH1 PTRH2 PTRHD1 PTS PTTG2 PTX4 PUDP PUF60 PUM1 PUM2 PUM3 PURA PURB PURG PUS1 PUS10 PUS3 PUS7 PUSL1 PVR PVRIG PVT1 PWP2
PWWP2A PWWP2B PXDC1 PXDN PXK PXMP2 PXMP4 PXN PXYLP1 PYCARD PYCR1 PYCR2 PYCR3 PYGB PYGL PYGM PYGO1 PYGO2 PYHIN1 PYROXD2 PYY2 PYY3 QDPR QKI QPRT
QRFP QRFPR QRICH1 QRICH2 QRSL1 QSER1 QSOX1 QSOX2 QTGAL QTMAN QTRT1 QTRT2 R3HCC1 R3HCC1L R3HDM1 R3HDM2 R3HDM4 RAB10 RAB11A RAB11B RAB11FIP1 RAB11FIP3 RAB11FIP4 RAB11FIP5 RAB12
RAB15 RAB17 RAB19 RAB1B RAB20 RAB21 RAB22A RAB25 RAB26 RAB28 RAB29 RAB2B RAB34 RAB35 RAB36 RAB38 RAB39A RAB39B RAB3A RAB3GAP2 RAB3IL1 RAB3IP RAB44 RAB4A RAB4B
RAB5IF RAB6C RAB7A RAB7B RAB9A RAB9B RAB9BP1 RABEP2 RABEPK RABGAP1 RABGAP1L RABGEF1 RABGGTA RABGGTB RABL3 RABL6 RACGAP1 RACK1 RAD17 RAD18 RAD21 RAD21-AS1 RAD21L1 RAD23B RAD50
RAD51 RAD51AP1 RAD51B RAD51C RAD51D RAD52 RAD54B RAD54L RAD54L2 RAD9A RAD9B RADIL RADX RAET1E RAET1G RAET1L RAG1 RAG2 RAI1 RAI14 RAI2 RALBP1 RALGAPA1 RALGAPA2 RALGAPB
RALGDS RALGPS1 RALGPS2 RALY RALYL RAMAC RAN RANBP10 RANBP17 RANBP2 RANBP3L RANBP6 RANBP9 RANGAP1 RANGRF RAP1BL RAP1GAP RAP1GAP2 RAPGEF1 RAPGEF2 RAPGEF3 RAPGEF5 RAPGEF6 RAPH1 RARA
RARB RARG RARRES2 RASA4 RASA4CP RASAL1 RASAL2 RASAL3 RASD2 RASEF RASGEF1C RASGRF1 RASGRF2 RASGRP1 RASGRP2 RASGRP3 RASGRP4 RASL10A RASL10B RASL12 RASSF1 RASSF10 RASSF2 RASSF3 RASSF4
RASSF9 RAVER1 RAVER2 RAX RAX2 RB1 RB1CC1 RBAK RBAKDN RBBP6 RBBP7 RBBP8 RBBP9 RBCK1 RBFA RBFOX1 RBFOX2 RBIS RBL1 RBL2 RBM10 RBM11 RBM12 RBM12B RBM12B-AS1
RBM14 RBM14-RBM4 RBM15 RBM15B RBM17 RBM18 RBM19 RBM20 RBM22 RBM23 RBM24 RBM25 RBM26 RBM3 RBM33 RBM34 RBM38 RBM39 RBM4 RBM41 RBM42 RBM43 RBM44 RBM45 RBM46
RBM47 RBM48 RBM4B RBM5 RBM6 RBM7 RBM8A RBMS1 RBMS2 RBMS3 RBMX RBMX2 RBMXL2 RBMXL3 RBMY1A1 RBMY1B RBMY1D RBMY1F RBMY1GP RBMY1HP RBP3 RBP4 RBPJ RBPJL RBPMS
RBPMS2 RBSN RC3H1 RC3H2 RCAN1 RCAN3 RCBTB1 RCC1 RCC2 RCCD1 RCE1 RCHY1 RCL1 RCN1 RCN2 RCN3 RCOR1 RCOR2 RCOR3 RCSD1 RD3 RDH11 RDH13 RDH14 RDH16
RDH5 RDH8 RDM1 REC8 RECQL4 RECQL5 REDIC1 REEP1 REEP2 REEP3 REEP4 REEP5 REG4 REL RELA RELB RELCH RELL1 RELL2 RELN REM1 REM2 REN REPIN1 REPS1
REPS2 RER1 RERE REREP3 RERG RERGL RESF1 RESP18 REST RET RETREG1 RETREG2 RETREG3 RETSAT REV1 REV3L REX1BD REXO1 REXO1L3P REXO1L4P REXO1L5P REXO1L6P REXO2 REXO4 REXO6P
RFC1 RFC3 RFESD RFK RFLNA RFLNB RFNG RFPL1 RFPL2 RFPL3 RFPL4A RFT1 RFTN1 RFWD3 RFX1 RFX2 RFX3 RFX4 RFX6 RFX7 RFXAP RGCC RGL2 RGL3 RGL4
RGMA RGMB RGMB-AS1 RGPD3 RGPD4 RGS10 RGS11 RGS12 RGS13 RGS14 RGS16 RGS17 RGS19 RGS2 RGS20 RGS3 RGS4 RGS6 RGS7BP RGS8 RGS9 RGS9BP RHBDD1 RHBDD2 RHBDD3
RHBDF1 RHBDF2 RHBDL2 RHBDL3 RHCE RHD RHEB RHEBL1 RHEX RHNO1 RHOA RHOC RHOD RHOT1 RHOT2 RHOV RHOXF2 RHOXF2B RHPN1 RHPN2 RIBC1 RIBC2 RIC1 RIC3 RIC8A
RIC8B RICTOR RIDA RIF1 RIGI RIIAD1 RILP RILPL2 RIMBP2 RIMBP3 RIMBP3B RIMBP3C RIMS1 RIMS2 RIMS3 RIMS4 RIN2 RING1 RIOK2 RIOX2 RIPK1 RIPK3 RIPK4 RIPOR1 RIPOR2
RIPOR3 RIPPLY1 RIPPLY2 RIPPLY3 RITA1 RLF RLIG1 RLIM RLN3 RMDN1 RMDN2 RMDN3 RMI1 RMI2 RMND1 RMP64 RNASE13 RNASE9 RNASEH1 RNASEH2A RNASEH2B RNASEH2C RNASEK RNASEL RNASET2
RNF10 RNF103 RNF11 RNF111 RNF112 RNF113A RNF113B RNF114 RNF115 RNF122 RNF123 RNF125 RNF126 RNF130 RNF135 RNF138 RNF139 RNF141 RNF144B RNF145 RNF146 RNF150 RNF151 RNF157 RNF166
RNF167 RNF169 RNF17 RNF175 RNF181 RNF183 RNF185 RNF187 RNF19A RNF19B RNF2 RNF20 RNF207 RNF208 RNF212 RNF213 RNF214 RNF215 RNF216 RNF220 RNF222 RNF223 RNF224 RNF26 RNF31
RNF32 RNF34 RNF38 RNF39 RNF4 RNF40 RNF41 RNF43 RNF44 RNF5 RNF6 RNF8 RNFT1 RNFT2 RNGTT RNLS RNPC3 RNPEP RNPEPL1 RNPS1 RNPS1P1 ROBO1 ROBO2 ROBO3 ROBO4
ROCK1 ROCK2 ROGDI ROM1 ROPN1 ROPN1L RORA RORC RP1 RP1L1 RP9 RP9P RPA1 RPA2 RPA3 RPAIN RPAP1 RPAP2 RPE RPF1 RPF2 RPGR RPGRIP1 RPH3A RPH3AL
RPL10A RPL10AP3 RPL10P12 RPL10P16 RPL10P8 RPL10P9 RPL11 RPL12 RPL12P1 RPL12P2 RPL12P8 RPL13 RPL13A RPL13AP20 RPL13AP22 RPL13AP6 RPL13AP7 RPL13P12 RPL14 RPL15 RPL15P11 RPL15P3 RPL17 RPL17P39 RPL17P6
RPL18A RPL18AP16 RPL18AP6 RPL18P4 RPL19 RPL19P9 RPL21 RPL21P119 RPL21P131 RPL21P20 RPL21P53 RPL21P76 RPL21P93 RPL21P97 RPL23 RPL23A RPL23AP14 RPL23AP2 RPL23AP25 RPL23AP37 RPL23AP42 RPL23AP53 RPL23AP64 RPL23AP82 RPL24
RPL26 RPL26L1 RPL26P30 RPL26P32 RPL27 RPL27A RPL27AP6 RPL27P8 RPL28 RPL29 RPL29P23 RPL29P32 RPL29P33 RPL3 RPL32 RPL32P16 RPL32P17 RPL32P18 RPL32P3 RPL32P36 RPL34 RPL34P34 RPL35 RPL35A RPL35P1
RPL35P5 RPL35P7 RPL36 RPL36AP46 RPL36P5 RPL36P8 RPL37 RPL37A RPL37AP8 RPL37P23 RPL37P6 RPL39 RPL39L RPL39P21 RPL3L RPL4 RPL41 RPL4P5 RPL5 RPL6 RPL6P1 RPL6P19 RPL6P20 RPL7 RPL7A
RPL7AP30 RPL7AP46 RPL7AP62 RPL7AP66 RPL7L1 RPL7P46 RPL8 RPL9 RPL9P25 RPLP0P9 RPLP1P12 RPLP2P3 RPN1 RPN2 RPP21 RPP25 RPP25L RPP30 RPP38 RPP38-DT RPP40 RPRD1A RPRD1B RPRD2 RPS10P15
RPS10P29 RPS11 RPS13 RPS14 RPS14P10 RPS15 RPS15A RPS15AP11 RPS15AP17 RPS15AP25 RPS15P4 RPS15P9 RPS16 RPS16P1 RPS16P5 RPS18P12 RPS18P9 RPS19 RPS19BP1 RPS20 RPS21 RPS23 RPS24 RPS25 RPS25P6
RPS26 RPS26P10 RPS26P11 RPS26P15 RPS26P2 RPS26P28 RPS26P31 RPS26P35 RPS26P50 RPS26P8 RPS27 RPS27L RPS27P10 RPS28 RPS28P3 RPS28P6 RPS28P9 RPS29 RPS29P3 RPS2P12 RPS2P20 RPS2P31 RPS2P40 RPS2P8 RPS3AP20
RPS3AP5 RPS4X RPS4Y1 RPS4Y2 RPS5 RPS6 RPS6KA1 RPS6KA2 RPS6KB2 RPS6KC1 RPS6KL1 RPS7P3 RPS8P10 RPS8P4 RPS9 RPSAP12 RPSAP20 RPSAP47 RPSAP48 RPSAP55 RPTN RPUSD1 RPUSD2 RPUSD3 RPUSD4
RRAD RRAGA RRAGC RRAS RRBP1 RREB1 RRM2 RRM2B RRN3 RRP1 RRP12 RRP15 RRP1B RRP36 RRP7A RRP9 RRS1 RSAD1 RSAD2 RSBN1 RSBN1L RSF1 RSL1D1 RSL24D1 RSL24D1P11
RSPH3 RSPH4A RSPH6A RSPH9 RSPO2 RSPO4 RSPRY1 RSRC1 RSRC2 RSRP1 RSU1 RTBDN RTCA RTEL1 RTF1 RTKN RTKN2 RTL1 RTL10 RTL5 RTL6 RTL8A RTL8B RTL9 RTN1
RTN2 RTN3 RTN4 RTN4IP1 RTN4R RTN4RL1 RTN4RL2 RTP1 RTP5 RTRAF RTTN RUBCN RUBCNL RUFY1 RUFY3 RUFY4 RUMY2 RUNDC3B RUNX1 RUNX1T1 RUNX2 RUNX3 RUSC1 RUSC1-AS1 RUSF1
RUVBL2 RWDD2A RWDD4 RWDD4P2 RXFP2 RXRA RXRB RXRG RYBP RYK RYR1 RYR2 RYR3 S100A16 S100A2 S100PBP S1PR3 SAA1 SAA3P SAA4 SAC3D1 SACK1A SACK1B SACK1C SACK1D
SACK1E SACK1F SACK1G SACK1H SACM1L SACS SAE1 SAFB SAFB2 SAGE1 SALL1 SALL2 SALL3 SALL4 SALL4P7 SAMD1 SAMD10 SAMD11 SAMD12 SAMD13 SAMD14 SAMD15 SAMD4A SAMD4B SAMD7
SAMSN1 SAP130 SAP18 SAP30 SAP30BP SAP30L SAPCD1 SAPCD2 SAR1A SAR1AP1 SAR1B SARAF SARDH SARM1 SARS2 SART1 SART3 SASH1 SASH3 SASS6 SAT1 SAT2 SATB1 SATB2 SATL1
SAV1 SAXO2 SAXO4 SAXO5 SAXO6 SAYSD1 SBDS SBF1 SBF2 SBF2-AS1 SBK1 SBK2 SBNO1 SBNO2 SBSN SC5D SCAF1 SCAF11 SCAF4 SCAF8 SCAI SCAMP4 SCAND1 SCAND2P SCAP
SCAPER SCARA3 SCARA5 SCARB1 SCARB2 SCARF2 SCART1 SCCPDH SCEL SCFV SCGB1C1 SCGB1D4 SCGB2B2 SCGB3A1 SCGB3A2 SCGN SCHIP1 SCLT1 SCLY SCMH1 SCML1 SCML2 SCML4 SCN2B SCN3A
SCN4A SCN4B SCN5A SCN7A SCN9A SCNM1 SCNN1A SCNN1D SCO1 SCO2 SCOC SCP2 SCP2D1 SCP2D1-AS1 SCPEP1 SCRIB SCRN1 SCRN2 SCRT1 SCRT2 SCUBE1 SCUBE2 SCX SCYL1 SCYL2
SCYL3 SDAD1 SDC3 SDCBP SDCCAG8 SDE2 SDF2 SDF2L1 SDF4 SDHA SDHAF1 SDHAF2 SDHAF3 SDHAF4 SDHAP1 SDHAP2 SDHC SDHD SDK1 SDK2 SDR16C5 SDR16C6P SDR39U1 SDR42E1 SDR9C7
SEBOX SEC11A SEC11B SEC11C SEC14L5 SEC16A SEC16B SEC22B SEC23B SEC23IP SEC24B SEC24C SEC24D SEC31A SEC31B SEC61A1 SEC61A2 SEC62 SECISBP2 SECTM1 SEL1L SEL1L2 SEL1L3 SELENBP1 SELENOI
SELENOK SELENOT SELENOV SELENOW SELPLG SEM1 SEMA3B SEMA3D SEMA4A SEMA4B SEMA4G SEMA6A SEMA6B SEMA6D SEMG1 SENP3 SENP6 SENP7 SEPSECS SEPTIN1 SEPTIN10 SEPTIN12 SEPTIN4 SEPTIN5 SEPTIN6
SEPTIN7P2 SEPTIN7P3 SEPTIN8 SEPTIN9 SERAC1 SERBP1 SERF1B SERF2 SERGEF SERHL SERHL2 SERINC4 SERP1 SERP2 SERPINA1 SERPINA10 SERPINA11 SERPINA13P SERPINA2 SERPINA3 SERPINA4 SERPINA5 SERPINA6 SERPINA7 SERPINA9
SERPINB1 SERPINB13 SERPINB2 SERPINB6 SERPINB9 SERPINC1 SERPIND1 SERPINE1 SERPINE2 SERPINF1 SERPINF2 SERPING1 SERPINH1 SERPINI1 SERPINI2 SERTAD1 SERTAD3 SERTAD4 SERTAD4-AS1 SESN1 SESN2 SESN3 SESTD1 SET SETBP1
SETD1B SETD2 SETD3 SETD4 SETD5 SETD6 SETD9 SETDB1 SETDB2 SETMAR SETP20 SETSIP SEZ6 SEZ6L SF1 SF3A1 SF3A2 SF3B1 SF3B2 SF3B3 SF3B4 SFI1 SFMBT2 SFN SFPQ
SFR1 SFSWAP SFT2D2 SFT2D3 SFTPA1 SFTPA2 SFTPB SFXN1 SFXN2 SFXN3 SFXN4 SFXN5 SGCA SGCB SGCE SGCZ SGF29 SGIP1 SGK1 SGK2 SGO1 SGO2 SGPL1 SGPP1 SGPP2
SGSH SGSM1 SGSM2 SH2B1 SH2B2 SH2B3 SH2D2A SH2D3C SH2D4A SH2D4B SH2D5 SH2D6 SH2D7 SH3BGR SH3BGRL SH3BGRL2 SH3BGRL3 SH3BP1 SH3BP2 SH3BP4 SH3BP5 SH3BP5L SH3D19 SH3GLB2 SH3KBP1
SH3RF1 SH3RF2 SH3RF3 SH3TC1 SH3TC2 SH3YL1 SHANK1 SHANK2 SHANK2-AS3 SHANK3 SHARPIN SHB SHC1 SHC2 SHC3 SHC4 SHCBP1L SHD SHE SHF SHFL SHISA2 SHISA3 SHISA4 SHISA5
SHISA6 SHISA8 SHKBP1 SHLD1 SHMT2 SHOC2 SHOX SHOX2 SHPK SHPRH SHQ1 SHROOM1 SHROOM2 SHROOM3 SI SIAE SIDT1 SIDT2 SIGIRR SIGLEC1 SIGLEC11 SIGLEC5 SIGLEC6 SIGLECL1 SIGMAR1
SIK1 SIK2 SIK3 SIL1 SIM1 SIM2 SIMC1 SIN3A SIN3B SIPA1 SIPA1L1 SIPA1L2 SIPA1L3 SIRPA SIRPB1 SIRPB2 SIRPD SIRPG SIRT1 SIRT2 SIRT3 SIRT4 SIRT5 SIRT6 SIRT7
SIT1 SIX1 SIX2 SIX3 SIX4 SIX5 SIX6 SKA2P1 SKA3 SKI SKIC2 SKIDA1 SKIL SKOR1 SKOR2 SKP1 SKP2 SLA SLA2 SLAIN1 SLAIN2 SLAMF1 SLAMF6 SLAMF7 SLAMF8
SLAMF9 SLBP SLC10A7 SLC11A1 SLC11A2 SLC12A1 SLC12A2 SLC12A2-DT SLC12A4 SLC12A6 SLC12A8 SLC13A1 SLC13A3 SLC13A4 SLC15A3 SLC15A4 SLC16A11 SLC17A1 SLC17A2 SLC17A9 SLC18A2 SLC1A1 SLC1A2 SLC1A3 SLC1A6
SLC1A7 SLC22A10 SLC22A12 SLC22A23 SLC22A31 SLC22A5 SLC22A7 SLC23A3 SLC24A1 SLC24A4 SLC25A1 SLC25A10 SLC25A11 SLC25A12 SLC25A13 SLC25A14 SLC25A15 SLC25A16 SLC25A17 SLC25A18 SLC25A19 SLC25A2 SLC25A20 SLC25A21 SLC25A22
SLC25A23 SLC25A24 SLC25A25 SLC25A26 SLC25A27 SLC25A28 SLC25A29 SLC25A3 SLC25A30 SLC25A31 SLC25A32 SLC25A33 SLC25A34 SLC25A35 SLC25A36 SLC25A37 SLC25A38P1 SLC25A39 SLC25A4 SLC25A40 SLC25A41 SLC25A42 SLC25A43 SLC25A44 SLC25A45
SLC25A46 SLC25A47 SLC25A5 SLC25A51 SLC25A52 SLC25A53 SLC25A6 SLC26A1 SLC26A3 SLC26A5 SLC26A6 SLC27A1 SLC27A2 SLC27A3 SLC27A4 SLC27A5 SLC27A6 SLC28A1 SLC29A4P1 SLC2A1 SLC2A11 SLC2A13 SLC2A4RG SLC2A8 SLC30A1
SLC30A10 SLC30A2 SLC30A3 SLC30A4 SLC30A5 SLC30A6 SLC30A7 SLC30A8 SLC30A9 SLC32A1 SLC33A1 SLC35A1 SLC35A2 SLC35A3 SLC35A4 SLC35A5 SLC35B1 SLC35B2 SLC35B3 SLC35B4 SLC35D2 SLC35D3 SLC35E1 SLC35E2A SLC35E2B
SLC35E3 SLC35E4 SLC35F5 SLC35G2 SLC35H1 SLC36A2 SLC36A3 SLC36A4 SLC37A2 SLC37A4 SLC38A10 SLC38A2 SLC38A5 SLC39A1 SLC39A10 SLC39A11 SLC39A12 SLC39A13 SLC39A14 SLC39A2 SLC39A3 SLC39A4 SLC39A5 SLC39A6 SLC39A7
SLC39A8 SLC39A9 SLC3A1 SLC40A1 SLC41A2 SLC43A2 SLC44A3 SLC44A5 SLC45A4 SLC47A2 SLC49A3 SLC4A11 SLC4A1AP SLC4A2 SLC4A3 SLC4A4 SLC4A5 SLC4A7 SLC4A8 SLC51A SLC52A1 SLC52A2 SLC5A7 SLC5A9 SLC60A1
SLC66A2 SLC66A3 SLC67A1 SLC67A1-AS SLC6A10PB SLC6A9 SLC71A1 SLC71A2 SLC71A3P SLC7A4 SLC7A6OS SLC8A1 SLC8A3 SLC8B1 SLC9A1 SLC9A5 SLC9A6 SLC9A8 SLC9A9 SLC9C1 SLCO1B3 SLCO4C1 SLF1 SLF2 SLFNL1
SLIRP SLIRP-OT1 SLIT1 SLIT2 SLIT3 SLITRK3 SLITRK4 SLITRK5 SLITRK6 SLMAP SLN SLTM SLU7 SLX1A SLX4 SLX4IP SLX9P1 SMA4 SMAD5 SMAD6 SMAD7 SMAD9 SMAGP SMAP1 SMAP2
SMARCA1 SMARCA2 SMARCA4 SMARCA5 SMARCAD1 SMARCAL1 SMARCB1 SMARCC1 SMARCC2 SMARCD1 SMARCD2 SMARCD3 SMARCE1 SMC1A SMC1B SMC2 SMC3 SMC4 SMC5 SMCHD1 SMCO3 SMCO4 SMCO4P1 SMCR8 SMDT1
SMG1 SMG5 SMG6 SMG7 SMG8 SMG9 SMIM10 SMIM10L2A SMIM11 SMIM13 SMIM17 SMIM19 SMIM21 SMIM23 SMIM24 SMIM26 SMIM45 SMIM5 SMN1 SMN2 SMNDC1 SMOC2 SMPD1 SMPD2 SMPD4
SMPD5 SMPDL3A SMPDL3B SMR3A SMS SMTN SMTNL1 SMTNL2 SMUG1 SMYD1 SMYD2 SMYD3 SMYD4 SMYD5 SNAI1 SNAI2 SNAI3 SNAP23 SNAP25 SNAP29 SNAP47 SNAP91 SNAPC1 SNAPC2 SNAPC4
SNAPC5 SNAPIN SNCA-AS1 SNCAIP SNCB SND1 SNED1 SNF8 SNHG17 SNHG29 SNHG32 SNHG5 SNIP1 SNORC SNORD36C SNPH SNRK SNRNP200 SNRNP25 SNRNP27 SNRNP35 SNRNP48 SNRNP70 SNRPA SNRPB
SNRPB2 SNRPC SNRPD1 SNRPD2 SNRPD2P1 SNRPD3 SNRPE SNRPEP2 SNRPF SNRPG SNRPN SNTA1 SNTB1 SNTB2 SNTG2 SNTN SNUPN SNURF SNW1 SNX12 SNX15 SNX18 SNX20 SNX21 SNX22
SNX29 SNX29P1 SNX3 SNX30 SNX33 SNX5 SNX6 SNX9 SOBP SOCS1 SOCS2-AS1 SOCS5P5 SOCS6 SOCS7 SOD2 SOFU1 SOHLH1 SON SORBS1 SORBS2 SORBS3 SORCS1 SORCS2 SORD2P SORT1
SOS1 SOS2 SOWAHA SOWAHB SOWAHC SOWAHD SOX1 SOX10 SOX11 SOX12 SOX13 SOX14 SOX15 SOX17 SOX18 SOX2 SOX21 SOX3 SOX30 SOX4 SOX5 SOX6 SOX7 SOX8 SOX9
SP1 SP100 SP110 SP140 SP140L SP2 SP3 SP4 SP5 SP6 SP7 SP8 SPACA1 SPACA3 SPACA7 SPACA9 SPACDR SPAG11A SPAG11B SPAG16 SPAG4 SPAG5 SPAG6 SPAG7 SPAG8
SPAG9 SPAM1 SPANXA2-OT1 SPANXC SPANXD SPANXN1 SPANXN2 SPANXN3 SPANXN4 SPANXN5 SPAST SPATA13 SPATA16 SPATA17 SPATA18 SPATA19 SPATA2 SPATA20 SPATA21 SPATA22 SPATA24 SPATA25 SPATA2L SPATA3 SPATA31A1
SPATA31A6 SPATA31A7 SPATA31B1P SPATA31C1 SPATA31D1 SPATA31D3 SPATA31D4 SPATA31D5P SPATA31E1 SPATA31E2P SPATA31E3P SPATA31F2P SPATA31G1 SPATA31J1 SPATA4 SPATA41 SPATA46 SPATA6 SPATA6L SPATA7 SPATA8 SPATC1 SPATC1L SPATS2 SPATS2L
SPC24 SPCS2 SPCS2P4 SPCS3 SPDEF SPDL1 SPDYA SPDYE1 SPDYE3 SPDYE5 SPDYE9 SPECC1 SPEF1 SPEF2 SPEG SPEM1 SPEM2 SPEN SPESP1 SPG11 SPG21 SPG7 SPHK1 SPHK2 SPHKAP
SPI1 SPINDOC SPMIP11 SPMIP3 SPMIP6 SPOUT1 SPRING1 SRARP STMP1 STPG3 STPG4 STYXL2 TAFA2 TAFA3 TAFA4 TAMALIN TASOR TASOR2 TCIM TEDC1 TEDC2 TEKTIP1 TEKTL1 TENT4B TENT5A
TENT5B TEPSIN TESMIN TEX44 TEX47 TEX55 TEX56P THAP12 TLCD3A TLE5 TLNRD1 TMEM121B TMEM131L TMEM250 TMEM266 TMEM268 TMEM273 TMEM51-AS2 TMEM94 TMT1A TMT1B TNFRSF10A-DT TOGARAM1 TOGARAM2 TOP6BL
TRAPPC14 TRIR TRMO TSBP1 TSLIG2 TSLIG3A TSPOAP1 TWNK UQCC4 UQCC5 UQCC6 USF3 UTP25 UTP4 VCF1 VCF2 VIRMA VMA22 VPS35L VPS50 VSIR VXN WASHC2A WASHC2C WASHC4
WASHC5 WDCP WHRN XTBD1 XTBD1P1 YJU2 YJU2B YWHAH-AS1 ZC3H11D ZFHX3 ZFTA ZFTRAF1 ZNF407-AS1 ZNG1A ZNG1B ZNG1C ZNG1E ZNG1F ZSWIM9
